Organism: Mus musculus (genes given as human orthologs)
Source: Harmonizome dataset MPO Gene-Phenotype Associations
Set type: phenotype
Association: gene-phenotype associations from phenotyping studies of knockout mice
Measurement: association by various assays depending on phenotype

Genes (26):
MPO, CLEC7A, TNF, IL6, CCR5, CCR1, AIRE, CXCR2, PSME3, GPR34, CAMP, CLEC6A, LYST, FUT2, PLAU, CERS3, PTX3, JDP2, GIT2, CCR4, CLEC4E, CSF2, CEBPB, IL34, CARD9,
IL22

Gene set: altered susceptibility to fungal infection
a change in the likelihood that an organism will develop ill effects from a fungal infection or from components of or toxins produced by a fungi (Mammalian Phenotype Ontology, MP_0020183)
Link: http://www.informatics.jax.org/searches/Phat.cgi?id=MP:0020183
